# SFI1

Organism: Homo sapiens
Source: Harmonizome dataset Pathway Commons Protein-Protein Interactions
Set type: interacting protein
Association: protein-protein associations from low-throughput or high-throughput protein-protein interaction data
Measurement: association by data aggregation

Sfi1 homolog, spindle assembly associated (yeast).  (NCBI Entrez Gene Database, 9814)

Genes (505):
ABCF1, ABCF3, ACTB, ACTL6A, ACTR1A, ACTR2, ADNP, AFG2A, AHNAK, AKAP8, ANAPC1, ANAPC2, ANAPC7, ANLN, ANXA11, ANXA7, AP1B1, ARCN1, ARFIP1, ARGLU1, ARHGEF1, ARHGEF2, ARID1A, AURKB, BAZ1A,
BCAS2, BCLAF1, BID, BRD2, BRD4, BRD7, BRD8, BTAF1, BUB1, BUB1B, BUB3, BZW1, CAPG, CAPZA1, CARD10, CCNB1, CCT2, CCT3, CCT4, CCT5, CCT6A, CCT7, CCT8, CDC16, CDC20,
CDC23, CDC27, CDC5L, CDC73, CDK9, CDKN2AIP, CETN2, CHD1L, CHD8, CHEK1, CHERP, CKAP5, CLASP1, CLINT1, CNOT1, CNOT10, CNOT12, CNOT3, COPA, COPB1, COPB2, COPG1, COPG2, COPS5, CPSF2,
CPSF3, CPSF7, CSE1L, CSTF3, CTNNA1, CTNND1, CUL1, CWC15, DCTN2, DDB1, DDX17, DDX19A, DDX19B, DDX39A, DDX39B, DDX3X, DDX41, DDX42, DDX47, DDX5, DDX6, DEPDC7, DIAPH1, DIDO1, DMAP1,
DNAJA1, DNM1L, DNM2, DOCK5, DOCK8, DRG1, DSP, DTYMK, DYNC1H1, DYNC1LI1, DYNC1LI2, ECT2, EDC4, EEF1A1, EFTUD2, EHD1, EHD4, EHMT1, EIF2B4, EIF2D, EIF2S3, EIF3B, EIF3G, EIF3I, EIF4A1,
EIF4A2, EIF4A3, EIF4G2, EIF5B, ELAVL1, ELF2, ELP1, ENAH, EPB41L3, EPPK1, EPS8L2, ERAL1, ERCC1, ERCC6L, ETF1, ETV6, EWSR1, EXOC2, EXOC4, EXOC5, EXOC7, EXOSC10, FAF1, FANCD2, FANCI,
FASN, FEN1, FERMT1, FHOD1, FUS, GAPDH, GATAD2A, GCN1, GEMIN4, GEMIN6, GMPS, GNAS, GNB3, GOLGA2, GOLGB1, GPS2, GSDME, GTF2I, GTF3C2, GTF3C5, GTPBP1, GULP1, HAUS7, HBS1L, HDAC1,
HDAC2, HDLBP, HELLS, HIC2, HIP1R, HIRA, HLTF, HNRNPA2B1, HNRNPC, HNRNPF, HNRNPH1, HNRNPK, HNRNPM, HNRNPU, HSP90AA1, HSP90AB1, HSP90B1, HSPA12A, HSPA5, HSPA6, HSPA8, HSPB1, HSPD1, HUWE1, ILF2,
INTS1, INTS3, INTS6, INTS8, IPO5, IPO7, IPO9, IQGAP1, ITPK1, KANSL1, KDM1A, KHDRBS1, KIF11, KIF21A, KIF2C, KIF4A, KNL1, KPNA2, KPNB1, KRT19, LAS1L, LENG9, LIMS1, LMNA, LMO7,
LRRC1, LRRC40, LRWD1, MACF1, MAD1L1, MAGEE2, MAP2K4, MAP2K7, MAP7, MARK2, MATR3, MDFI, MDN1, MED12, MED12L, MED16, MED4, MELK, MPP2, MRE11, MSH2, MSH6, MTA2, MTA3, MTREX,
MVP, MYBBP1A, MYH9, MYO15B, NACC1, NAT10, NBN, NCAPD2, NCAPH, NCOR1, NDC80, NELFB, NF1, NFKB2, NIBAN2, NIPBL, NONO, NPM1, NRF1, NRG1, NSF, NSUN5, NUDC, NUDT21, NUF2,
NUP107, NUP155, NUP93, ORC2, ORC3, OXSR1, PAK4, PARP1, PARVA, PARVB, PCBP1, PCBP2, PCNT, PDLIM7, PELO, PFKM, PFKP, PHGDH, PICALM, PKN2, PLEC, PLK1, PLRG1, PNN, POLD1,
POLR1C, POLR3D, POLR3E, PPFIA1, PPM1D, PPP1CA, PPP2R1A, PRCC, PRKDC, PRP4K, PRPF19, PRPF3, PRPF6, PRPF8, PSMC1, PSMC2, PSMC3, PSMC4, PSMC5, PSMC6, PSMD1, PSMD11, PSMD12, PSMD13, PSMD2,
PSMD3, PSTPIP2, PTBP1, PTBP2, PTBP3, PUM1, RACGAP1, RAD18, RAD50, RADIL, RALY, RANBP2, RANGAP1, RAVER1, RBBP4, RBBP5, RBBP7, RBM17, RBM39, RBM4, RBM45, RBM7, RBMX, RCOR1, RFC2,
RFC3, RFC4, RFC5, RFX1, RFX5, RIF1, RNF130, RNF17, RNF32-DT, ROCK2, RPL13, RPL22, RPL24, RPL31, RPLP0, RPS13, RPS6KA4, RPS6KB2, RTCB, RUVBL1, RUVBL2, RXRB, SART1, SCAF8, SCRIB,
SCYL2, SEC23A, SEC24C, SEH1L, SENP3, SEPTIN9, SETX, SF3A1, SF3A2, SF3A3, SF3B1, SF3B2, SF3B3, SFPQ, SHC1, SHROOM3, SIN3A, SMARCA5, SMARCAD1, SMARCB1, SMARCC1, SMARCC2, SMARCD1, SMARCE1, SMC1A,
SMC2, SMC3, SMC4, SMCHD1, SMN2, SNAPC4, SNRNP200, SNRNP40, SNRNP70, SNRPA, SNRPA1, SNRPD1, SNRPD3, SNRPE, SNW1, SNX12, SNX2, SPEN, SPTAN1, SPTBN1, SREK1, SRP54, SRP68, SRP72, SRRM1,
SRSF1, SRSF4, SRSF7, SSUH2, STAB1, STAG2, STAT3, STK24, SUGT1, SUMO1, SUPT16H, SYMPK, TAF15, TAF5L, TANC2, TARDBP, TBL1XR1, TCP1, THAP1, THRAP3, TIAL1, TLN1, TLN2, TMOD3, TMPO,
TNFAIP2, TNPO1, TPR, TPX2, TRAP1, TRIM21, TRIM28, TRIP13, TRMT1L, TRRAP, TRUB1, TSG101, TUBA1C, TUBA4A, TUBB, TUBB4B, TUBG1, TUBGCP2, TUBGCP3, TUBGCP4, TWF1, U2AF1, U2AF2, U2SURP, UBA5,
UBE2M, UBE2N, UBE2S, UBL4A, UBN1, UCHL5, UMPS, UNC45A, UPF1, UPF2, USO1, USP10, USP24, USP39, VIM, VPS33A, VPS33B, VPS36, VPS51, WDR18, WDR33, WRNIP1, XPO5, XRN2, YEATS4,
YLPM1, YWHAE, ZBTB7C, ZC3HC1, ZNF638

Link: http://www.ncbi.nlm.nih.gov/gene/9814
